PhenGenI Association 2021
Organism: Homo sapiens
Source: Enrichr
Each entry lists genes mapped to variants associated with a trait.

AIDS Dementia Complex: SLC8A1-AS1, CXCL12, NALCN, ARF4P5, SLC8A1, ST13P20, LINC00841
Acetaminophen: LMX1A, RPL7L1P11, ETNK2, NDUFA5P5, FTH1P8, ABCF2P1, CEP44, MIR4276
Anemia: TF, LINC00309, HFE, MIR4433B, ITPA
Anti-Bacterial Agents: NOA1, REST, GLUD1P4, ISCA1P6, PMAIP1, RPL22P7
Aortic Aneurysm, Thoracic: RPS4XP18, ANKRD44, CDKN2B-AS1, ANKRD44-IT1, FBN1, UBE2CP2
Asperger Syndrome: NTM, SLTM, CTBP2P4, FHIT, MRPS35P2, RASGRP4
Aspirin: BCHE, MEX3B, SLITRK3, RPL7P40, PSMC1P8, TMC3
Azoospermia: HLA-DRA, PLCH2, LOC100289473, NDE1P1, SEPTIN2P1, SOX5
Bleomycin: NOA1, REST, GLUD1P4, ISCA1P6, PMAIP1, RPL22P7
Blood Platelets: RGS5, SVIL, RGS4, SETBP1, RPL9P28, MIR196A1, PWRN1, N4BP2
Bortezomib: DCC, MTX3, LOC90768, CMYA5, CDH13, LINC00290
Brain Diseases: CRHR1, MAPT-AS1, SPPL2C, LOC101929419, TSPEAR, MOBP, SOS1, LINC02210
CADASIL: DLX4, GAS1, HAS2-AS1, FLJ45513, ITPRID1, MRPS36P3, RPS6P13
CHGA Protein, Human: TMC2, RAD51B, GRK6, F12, KLKB1
Calcium Channel Blockers: ANKRD18EP, TLR1, ZNF536, TLR6, PLEKHH2, AGAP1, KCNK5
Camptothecin: LOC100129620, HNRNPA1P57, PXDC1, SLC8A1, FAM50B
Carotid Intimal Medial Thickness 1: RPA2P2, NPVF, MAST4, ABI2, NRG3, UBA52P1
Cetuximab: APOBEC2, MIR4659B, MGAT4A, ARHGEF4, XKR5
Chemokine CCL4: OR7E31P, ZNHIT3, IL6RP1, CCRL2, TBC1D3F, LOC102724297
Chemokine CCL5: GPR141, ANXA1, LINC01085, LOC401478, RORB, MTND2P31
Clinical Laboratory Techniques: SLCO1B1, TCF7L2, CASR, ARK2N, TMPRSS6, ABO
Cold-Shock Response: MSL3B, TRPM8, LARGE-AS1, ISX, CCDC141, FBXL13
Contrast Sensitivity: CYCSP6, REG3G, NEU2, PDZK1, SPAG16
Cystatin C: CST4, CST3, CST9L, ATXN2, DNAJC3-DT, CST9, DZIP1
Cytomegalovirus: DHRS4-AS1, SUZ12P2, LINC01152, PAICSP2, ARSG, NFIL3, CASC17
DNA Damage: NOA1, REST, GLUD1P4, ISCA1P6, PMAIP1, RPL22P7
Dehydroepiandrosterone Sulfate: SULT2A1, ZNF789, LOC102724006, ZKSCAN5, SNAR-A12
Delta Rhythm: BTC, DEFA6, PCDH7, DEFA4, LOC100506457
Dermatomyositis: CPN1, PLCL1, PIP, HLA-DPA1, HLA-DPB1
Diarrhea: GFM1, MTAPP1, NTN5, FUT2, FUT2BP
Diclofenac: GABRB2, LINC01266, HHEX, PRR16, ATP10B, EXOC6, RPL23AP44
Diet, High-Fat: SUMO2P6, RNA5SP231, AUTS2, KCTD2, HIGD1AP3, BEND3, ARGFX, ZPR1
Digestive System Neoplasms: EVC, PTPRD, PSD3, SLC35F4, HMGN2P13, P2RY1, DOCK1, EVC2
Diuretics: MIR1279, YEATS4, NELFCD, RPS26P45, FRS2, LYZ
Dust: GALNT13, MIR4704, ZMAT4, BTF3L4P3, TNFAIP3, TCIM, MIR548X2
Ear: SULT1C4, KIAA1217, TGOLN2, EIF3EP2, GCG, EDAR
Eating: RGS18, SEPTIN11, HNRNPA1P46, NTM, RSPO3, LOC101929232, PRKCA, RPS4XP9
Egg Hypersensitivity: ITIH6, SGCD, ABCB11, COG7, ERCC4, SHISA9
Epilepsy, Generalized: MMP8, EIF2S2P7, TRIM36, PCDH7, KCNN2, VRK2
Erythema Nodosum: FOXQ1, CDC27, OR7E91P, HUS1B, LY75, LY75-CD302
